GO term: early endosome membrane
Species: Canis lupus familiaris
Database: Gene Ontology annotations
Description: The lipid bilayer surrounding an early endosome.
Identifier: GO:0031901
Parent terms: is a endosome membrane; part of early endosome
Child terms with annotated genes: cytoplasmic side of early endosome membrane (1); postsynaptic early endosome membrane (1)
Aspect: cellular component
Evidence codes: EXP inferred from experiment; IBA biological aspect of ancestor; IEA electronic annotation; ISS sequence or structural similarity

Genes annotated directly (9):
- RAB21 (RAB21, member RAS oncogene family): located in, ISS; IEA
- PSEN1 (presenilin 1): located in, IEA; ISS
- RAB5A (RAB5A, member RAS oncogene family): located in, EXP PMID:2115402; ISS; IEA
- RAB5C (RAB5C, member RAS oncogene family): located in, ISS; IEA
- SORL1 (sortilin related receptor 1): is active in, IEA | located in, IEA
- RAB4B (RAB4B, member RAS oncogene family): is active in, IEA | located in, ISS; IEA
- CFTR (CF transmembrane conductance regulator): located in, IEA; ISS
- CLN3 (CLN3 lysosomal/endosomal transmembrane protein, battenin): located in, IEA; ISS
- ARL8B (ADP ribosylation factor like GTPase 8B): is active in, IEA | located in, IEA

Genes annotated directly: is active in, IBA | located in, IEA (12):
ZFYVE28, SNX21, A0A8I3S2R9, A0A8I3M9M7, TMEM184A, SNX4, ZFYVE9, MON2, SNX8, DOP1B, WDR91, ZFYVE16

Genes annotated directly: located in, IEA (96):
STX7, ABCB6, MARCHF3, EGFR, OSBPL6, NEU3, SNX12, LAMP5, PDLIM4, PI4K2B, MAPKAP1, WASHC1, RAB44, CLVS1, KCNH1, GGA3, NSG1, SPHK1, OCRL, STAM2, EPHA8, OR51E2, ATP11C, PLPP2, PMEPA1,
SNX30, SLC39A14, TPCN1, GGA1, PIKFYVE, APPL1, WDR81, CLCN3, EPHA4, TMEM163, RCC2, TMEM207, EEA1, NTRK2, STX12, EPHB1, ATP13A3, PLEKHF2, LDLRAD4, RUFY1, ATP7A, GGA2, WIPI1, SNX2, NTRK1,
VPS41, RAB11FIP5, INPP4A, LOC119868814, CLIP3, SORCS2, RAB4A, PLD3, VAMP8, VTI1B, PML, MARCHF8, SNX20, SNX1, INPP5B, NAPEPLD, HGS, SNX27, SLC1A1, SH3GL1, HPS6, APPL2, CLVS2, MTMR2, SLC15A4,
DNAJC13, TECPR1, DAGLA, SNX13, MARCHF1, RAB14, MMGT1, SNX16, EPS15, SLC31A1, ATP11B, LAMP3, SLC9A3, STAM, PLA2G4E, EHD1, SNX7, WASHC2C, SYNDIG1, SLC30A10, SNX3

Genes annotated directly: is active in, IEA (4):
- GPR65 (G protein-coupled receptor 65)
- PPP1R21 (protein phosphatase 1 regulatory subunit 21)
- SLC35D3 (solute carrier family 35 member D3)
- TLR9 (toll like receptor 9)

Further genes annotated to more specific terms (1):
GRIPAP1
